Transcription factor: HES3 (hes family bHLH transcription factor 3)
Species: Homo sapiens
Database: ChEA3 tissue library, urinary
Content: genes co-expressed with the factor in samples of this tissue

Co-expressed genes (300):
CNMD, VRTN, C1orf94, CRIPTO, SOX2, LIN28A, CUZD1, DPPA5, GARIN1B, L1TD1, CYP2A13, GET1P1, TRIM71, DNMT3B, SLC7A3, OTX2, OPTC, ZSCAN10, RP11-640N20.6, NLGN4X, CFAP95, CACNG7, LRRN1, RP5-1155K23.4, USP44,
TERF1, DAZL, ZFP42, POU5F1, ECEL1P1, AASS, FGFBP3, FAM131B, RIT2, APELA, FEZF1, SYT6, GPC4, UGP2, GUCA1A, HLA-DPA3, PMEL, C13orf42, UCMA, POLR3G, HAPLN4, ZIC3, RP11-486M3.3, TUNAR, PTPRZ1,
PHC1, ANOS1, GPR176, GABRA5, RP11-547M24.1, NKAIN1, IGSF1, DPPA4, CCDC63, SEPHS1, NANOGP8, SYNDIG1L, NR6A1, RND2, C19orf84, CENPVL1, RP11-141O19.1, CRABP1, GABRB3, RPL39L, KRTAP13-4, ECEL1P2, LRAT, FOXH1, BNIP3P9,
GYG2, CRYGEP, LHFPL1, RP11-277E18.2, CPNE9, CRYBA4, AP1S2, SALL2, HTR1A, MTA3, RP11-359E7.3, CAMKV, GPR139, HCN4, NAP1L3, FOXA3, HSP90AB1, PLAAT5, HNRNPA1, TMEM151B, CHGA, C5orf47, EIF4E1B, GRID2, RP11-320A16.1,
VN1R46P, NLN, CYP2S1, OR52A1, MEGF10, PRDM14, GH2, LRRK1, MSANTD3-TMEFF1, GPM6B, CST11, RP11-350D17.3, PROKR1, SLC2A3, STK26, GLT1D1, GRPR, PDYN, CTD-2561J22.3, PABPC1L2B, PPM1J, IDO1, CTD-2537I9.19, VAT1L, ATP1A2,
PLA2G3, RP11-478C6.5, GPR19, CTPS2, TMEM132B, CCDC172, PCYT1B, LCN9, PKIB, SINHCAF, GLS2, TEX13B, CCKBR, TAFA4, SPATA31A6, ACTN3, SLC25A3P1, VASH2, CHRNA9, AKAP14, ADD2, GTF2E1, UNC5D, RIMS3, ANO10,
PTPN5, CYP26A1, RP11-114H24.2, TENT5B, RP11-240B13.2, TNFSF11, PSIP1, PAICSP7, HHLA1, RBPMS2, RP11-359H3.1, CDX4, CCNG1, ZNF649, M1AP, OR7E5P, HSPE1-MOB4, NME8, GDPD2, OR52N2, HTR3A, DPYSL3, IGF2BP3, TMEM121B, NKX1-2,
PDZD4, JPH4, SNRPN, FKBP1B, ETV3L, SLC16A1, SALL4, CENPH, TPTE2P4, KIF5A, SLC27A6, GJA1, INPP5F, CA11, SEPTIN3, RP11-554D14.2, CD24, CATSPER4, RMI2, RAB39B, NAP1L2, RP11-575M4.1, GFY, RPL7P20, IGSF21,
EIF2AK4, CALN1, RNASEH1P1, DPPA3, FZD7, PLP1, NANOGP2, ABHD12B, IGLON5, GLT6D1, CTD-2195M15.1, MOB4, NELL2, RP11-78F17.3, CLDN6, CCNB1IP1, TSGA10IP, SFRP1, AZGP1P2, FAM90A28P, LRRC37A12P, TESMIN, AGPAT5, FXYD7, CDCA7L,
RAB3C, TNFRSF8, LRIG1, CEBPZ, ZDHHC22, AC072052.7, SCGB3A2, MAGEB3, GCNT2, GFPT2, ZC4H2, MSH2, PROKR2, NPIPA2, PYDC1, BUB1B, AC084121.17, TMEM132D, B3GNT7, TDRP, SYN3, RAD1P2, NUDT10, RP11-284L19.1, LARP7,
RP11-168P6.2, SOX3, PHC1P1, LCK, RLN3, MSX2P1, OLFM2, RRAS2, SELENOV, PSAT1, PPIAP14, DPPA2, SET, KLRF2, C2orf78, TAFA3, KLHL7, NDUFAF7, CTD-2207O23.12, PRB3, CTSV, PAPSS1, MAGEB17, RCOR2, PPP1CC,
ZNF589, ZNF732, FAM209B, SCG3, CNTNAP2, CRYBB1, ZMAT4, NUDCD1, FNDC7, NFE2L3, BCAT1, ZFAND6, HSD17B4, RP11-420K14.3, DEPDC1B, NUP54, ADAMTS19, HAUS1, PPM1B, MAGEB1, CCDC92B, MFGE8, GALNTL5, PCDHA11, SIRT1
